# phosphothreonine

Organism: Homo sapiens
Source: DSigDB
Evidence: text mining of abstracts

Genes named with it (8):
- ABCA1 (ATP binding cassette subfamily A member 1): PMID 20054684, 20377744, 21499306, 21402152, 24308939, 24308939
- ACP1 (acid phosphatase 1): PMID 23190643, 24206177, 23838530, 23145819, 23145819, 22360485
- ATP8A2 (ATPase phospholipid transporting 8A2): PMID 19915022, 21347367, 23499455, 22665310, 20696494
- AURKC (aurora kinase C): PMID 24120332, 24120332, 20711360, 20711360, 23135290
- DUSP8 (dual specificity phosphatase 8): PMID 23190643, 23237049, 24206177, 24709168, 20377744, 21454500
- EPHB2 (EPH receptor B2): PMID 19914201, 24709168, 21499306, 21402152, 20638106
- MAPK3 (mitogen-activated protein kinase 3): PMID 21454500, 21454500, 21499306, 21499306, 20638106, 24308939
- SGSM3 (small G protein signaling modulator 3): PMID 21716657, 23237049, 24206177, 21051667, 21402152
